# Dlc1

Organism: Mus musculus
Source: miEAA, NPInter mature

microRNAs (31):
mmu-miR-141-3p mmu-miR-181a-5p mmu-miR-188-3p mmu-miR-1903 mmu-miR-200a-3p mmu-miR-200b-3p mmu-miR-200c-3p mmu-miR-291a-3p mmu-miR-291b-3p mmu-miR-323-3p mmu-miR-330-3p mmu-miR-337-3p mmu-miR-340-3p mmu-miR-345-3p mmu-miR-350-3p mmu-miR-410-3p mmu-miR-429-3p mmu-miR-466f-3p mmu-miR-466i-3p mmu-miR-467f mmu-miR-669f-3p mmu-miR-671-3p mmu-miR-674-3p mmu-miR-693-3p mmu-miR-742-3p
mmu-miR-743a-3p mmu-miR-743b-3p mmu-miR-764-3p mmu-miR-7a-1-3p mmu-miR-877-3p mmu-miR-883b-3p
